Curated Gene Ontology annotations of one organism
Evidence codes: ISS sequence or structural similarity

extracellular region (cellular component, GO:0005576)
- OVCH2 (Ovochymase-2): located in, ISS

Organism: Rhinella arenarum
